Gene list: endodermal cell fate specification (GO:0001714)
Species: Caenorhabditis elegans
Database: WormEnrichr library Coexpression Predicted GO Biological Process 2018
Set type: genes predicted for the term from their co-expression with genes already linked to it

Genes (61):
act-2, alg-2, amx-1, ani-1, asd-1, cam-1, capg-2, cdk-1, cdk-4, cdl-1, cyb-1, dpff-1, dpl-1, efl-1, ergo-1, flh-1, fzy-1, hcp-6, hel-1, hlh-2, hsr-9, hst-6, icp-1, jmjd-2, kle-2,
lag-1, lin-35, lin-53, lin-54, mbk-2, mcm-4, mcm-7, meg-2, meg-3, mes-4, mis-12, mrg-1, mtm-3, mys-1, nasp-2, nrde-3, paa-1, pap-1, patr-1, pbrm-1, pcn-1, pig-1, plk-1, rnr-1, sdc-1,
sup-17, sur-2, swan-1, swsn-2.2, tam-1, tba-1, tlk-1, ubq-1, ulp-2, wdr-5.1, zen-4
